Organism: Homo sapiens
Source: Harmonizome dataset GeneRIF Biological Term Annotations
Set type: biological term
Association: gene-biological term associations from literature-supported statements describing functions of genes
Measurement: association by literature curation

Genes (42):
VEGFA, NMRAL1, CYBB, PDGFRA, NOX3, SIRT1, NCF1, PRKCZ, NOX1, PIK3CA, PLD1, CTTN, PLD2, PRKCB, NCF4, FASLG, PDIA2, CRP, NOXO1, RAC2, HBP1, ABL1, RAC1, IQGAP1, PRKCA,
FAS, NCF1B, MYLK, TNF, MAPK14, DNM2, FCGR2A, FOXO3, CSF2, NCF1C, NCF2, ADIPOQ, CYBA, SRC, IRAK4, PRKCD, PPARG

Gene set: p47phox
